egl-5 (Homeobox protein egl-5)
Caenorhabditis elegans, ChIP-Atlas target genes

Method: ChIP-seq peaks within 1 kb of the transcription start site, averaged over public experiments; at most 1,000 genes are listed

Genes ranked by mean peak score (1000):
tra-3, dld-1, nspg-9, tub-2, Y71G12A.5, T27A8.7, rps-28, Y41D4B.4, fbxa-90, efl-1, F37C4.6, rps-20, ekl-4, egg-5, tbb-1, rib-2, hrpa-1, malt-1, ceh-38, mig-5, cct-1, casc-3, rfc-4, eef-1A.1, rpl-12,
lin-54, iff-2, F54C9.14, mek-5, C37A2.8, ska-3, rps-12, set-21, rpl-7A, M02F4.2, rbm-12, Y106G6D.5, rpl-35, fbxb-58, epg-7, spi-4, ins-39, ZK1248.17, H41C03.3, rpl-18A, cyc-2.1, Y17G9B.5, tasp-1, rnf-113, K01G5.10,
cox-5A, atgp-1, rps-3A, ifet-1, vha-8, C17H12.2, C06B3.7, C06B3.6, ndk-1, cert-1, mog-4, rbm-39, atg-3, ipla-3, set-16, drr-2, rpl-11.2, rps-19, hsr-9, eif-3.C, rpl-15, K11H12.8, K11H12.1, rde-4, cox-14,
Y70G10A.4, ttc-7, ddp-1, rps-10, tmem-39, plrg-1, eel-1, eelo-2, spcs-3, K12H4.5, K12H4.3, rpl-28, mrpl-49, mrpl-45, Y119D3B.12, zfyv-19, hel-1, C26D10.4, taf-12, rnf-1, ints-1, F17E5.2, unc-37, cct-6, alh-9,
F07H5.13, elk-2, K06H7.2, mdt-1.2, top-2, npp-3, R04F11.5, R04F11.2, T26G10.1, wve-1, R06C1.4, cept-2, gtbp-1, glt-3, K08F4.3, nos-3, Y53C12B.1, bet-2, cnk-1, pqn-51, K11D12.14, cup-14, ndub-8, ubc-7, pld-1,
C04G6.2, sco-1, ppm-1.A, C01F1.6, rml-4, R07E4.5, R07E4.3, glit-1, dnj-14, let-70, klc-1, dpy-22, atg-7, Y105C5A.1272, Y105C5A.1268, lin-13, aakg-5, rpl-36A, nuo-1, nbs-1, C09H10.4, rps-17, prp-8, bath-42, C09B7.2,
lin-7, Y54G11A.9, Y54G11A.17, elof-1, cdk-7, vps-32.1, icd-1, C56C10.7, rme-4, W09C5.12, rpl-31, sac-2, algn-10, cdc-48.1, eif-3.B, swp-1, rpl-23, mig-38, F40F11.3, hyls-1, hpo-9, hint-3, tim-1, Y75B8A.23, nurf-1,
kbp-3, thum-1, rpn-12, rad-23, Y25C1A.8, tre-1, dad-1, acr-7, Y105C5A.1, tipn-1, hut-1, C36E6.2, eef-1A.2, F13E6.1, rpl-3, cbp-1, rfp-1, R05D3.8, rab-19, Y62E10A.23, Y62E10A.20, sec-61.G, F32D8.7, F32D8.13, C04A11.5,
haf-3, T23B12.6, F57A10.2, cnnm-2, R04E5.9, rps-24, T07A9.14, usp-4, sti-1, ins-13, tag-340, nhl-2, otub-2, puf-9, hat-1, atat-2, M03C11.3, unc-16, snr-2, eef-1G, edc-4, ctf-4, ZK1098.12, W08E3.4, C03A3.2,
acr-15, rpl-38, nol-56, cpt-2, C08F8.9, sms-2, arr-1, ccdc-12, Y69A2AR.18, Y57G11C.22, spc-1, ztf-7, wdr-23, vig-1, prp-19, emb-1, K10D2.5, F13H8.2, unc-58, spat-2, mecr-2, rab-18, par-2, mtm-3, kbp-4,
hsp-60, Y22D7AL.10, phb-2, trap-2, mrck-1, ile-2, Y62E10A.3, cmtr-1, fbxl-2, nra-2, lin-53, wwp-1, srp-7, icd-2, imb-3, cye-1, rsp-6, rpl-22, ify-1, gmps-1, cap-2, C33H5.13, F40F4.7, F08G2.5, seip-1,
F58D5.5, vbh-1, smgl-2, mrpl-17, Y54E10A.6, Y37E11AM.2, mdt-27, mif-4, ipla-6, tmed-10, C27C12.4, C27C12.1, mdt-19, apb-1, kin-19, math-33, erfa-3, H05C05.2, mif-3, maph-1.1, F13G3.10, nhr-87, nhr-146, C55C3.8, gpap-1,
scpr-1, tomm-20, rps-4, Y43B11AR.3, ZC506.1, nlp-4, T13C5.6, C14F11.7, txdc-9, prp-18, popl-1, npl-4.1, mrps-17, mccc-1, Y57G11C.8, pqn-21, K01A2.10, hmgs-1, F25B4.4, eif-3.E, T02E1.2, B0511.17, T26A8.4, pdtf-1, ttc-4,
ife-4, cdc-14, C17G10.13, C17G10.1, rps-16, mut-15, hrg-1, fib-1, ZK858.6, R11.4, C14A11.9, nucb-1, tbc-14, prx-1, mig-2, mgrn-1, rbc-2, mrpl-55, hex-3, fbxb-85, daf-31, ndua-8, Y54F10AM.15, tmie-1, K07H8.2,
nucl-1, tram-1, cct-8, Y55F3AR.2, C24F3.2, serp-1.1, Y18D10A.4, F13C5.2, simr-1, Y105E8A.14, C06A5.3, zfp-3, Y80D4G.2, T24B8.3, hsp-90, C47E8.4, C47E8.11, M04F3.4, inx-11, ric-19, pmlr-1, Y37A1A.3, C32E8.4, swsn-3, sqd-1,
nfya-1, lsd-1, nhr-256, unc-40, npp-7, ahsa-1, ZK154.4, C01G10.7, supr-1, dnj-28, vps-60, ppm-1.G, npl-4.2, met-1, eif-3.L, dagl-2, crh-1, alh-11, T17H7.7, F41E6.15, C43E11.12, K10D6.4, twf-2, set-4, nol-10,
cec-5, F21C10.10, B0511.11, maa-1, T28B8.1, C18D11.3, nbet-1, ekl-5, Y59E9AL.36, scpl-3, lig-4, akap-17A, clk-2, C07H6.2, tank-1, ubql-1, pdi-3, nhr-1, hst-2, F09C8.2, W05H12.4, dpsm-1, C01A2.1, hlh-11, gst-27,
gst-26, imp-2, hrpf-1, gpc-2, enpl-1, wshc-2, pcaf-1, klp-13, sym-4, sec-16A.2, ppm-2, unc-80, rpb-3, pas-4, T01D3.3, ogt-1, rfl-1, col-8, rps-15, pkhm-2, F36A2.9, sftd-3, F17C11.4, lam-1, atx-2,
acs-2, W03F8.4, ecps-1, snrp-40.1, F08G12.3, rps-15A, polh-1, F53A3.7, nsf-1, adr-1, snr-4, epn-1, wip-1, larp-1, pinn-1, lgg-2, C26H9A.3, rsp-2, rsp-1, rbg-1, plp-2, eat-16, F46H5.2, wrt-5, pcn-1,
sor-3, nhr-32, glr-6, eif-3.J, arp-11, K08F11.1, cbpl-1, let-99, hsb-1, F02E9.5, sucl-1, cox-6B, nduc-2, Y71H2AM.20, rpb-8, rars-1, ucr-2.2, lin-17, 2L52.1, tba-1, csb-1, cox-5B, F59E12.6, F59E12.15, F53H4.4,
F02D8.4, rplp-1, phb-1, dpy-23, dnj-9, rpl-27A, mma-1, lect-2, ucr-2.1, nmat-1, his-37, ndab-2, C50F4.6, C18B2.4, lin-28, K12H4.6, C16E9.2, rpt-2, fbxc-19, fbxa-3, attf-2, aps-1, F09G2.2, rsp-4, ndx-6,
mcm-3AP, F20D12.12, spe-48, spgt-1, C34C12.8, tba-2, C47B2.2, zipt-11, trf-2, rpa-4, ints-8, dnj-11, F38A5.2, umps-1, pqn-70, evl-14, dcn-1, bath-38, F52H3.11, F39G3.3, rpl-37A, bop-1, C36B1.9, spin-4, sdc-2,
rsp-3, coa-5, car-1, atp-2, Y48C3A.20, C34E10.12, C34E10.10, memb-1, exos-3, spas-1, nrde-2, atad-3, Y53C12A.6, sri-5, rsr-1, hpr-17, gld-2, copb-2, col-181, clec-149, F32A11.1, E04F6.9, E04F6.8, pxd-1, atg-18,
F48A11.4, W04C9.4, R13A5.7, rps-3, sna-3, mdt-26, lin-25, cwn-1, ccb-1, allo-1, T10E9.8, T10E9.2, K05C4.7, C33A11.2, mab-5, eef-2, cpsf-1, clsp-1, swt-1, slrp-1, bag-1, C18B12.4, rga-8, hst-6, epg-9,
smc-5, praf-3, nap-1, rps-9, rps-23, lsm-1, dpm-3, F19B10.1, Y43F8B.2, enee-1, xpo-3, usp-39, rpl-5, nep-18, col-38, C49H3.3, twk-43, sna-2, rpl-10L, mcd-1, ints-11, disl-2, agt-2, T24G10.2, T13F2.6,
K08F9.4, K08F9.1, K08D8.6, K08D8.1, F47D12.9, F09E5.3, sec-24.1, pfd-1, mrpl-40, cfim-2, attf-3, H38K22.9, F54C4.4, F01G4.6, gclm-1, unc-112, rpl-23A.2, mpz-5, mig-13, mask-1, C34B7.1, tmbi-4, gsnl-1, drap-1, clec-9,
ash-2, nosr-1, pdi-6, nra-3, alfa-1, sut-6, B0511.19, hsp-12.3, F38E11.9, txbp-3, tufm-2, rpb-7, nprt-1, mans-3, hsp-6, exoc-7, Y54E10BR.2, vtip-1, C37H5.5, npp-12, akt-2, VW02B12L.2, T23H2.3, xnd-1, pqn-39,
madf-11, wdr-37, srm-3, mfsd-13.1, imb-1, amph-1, twk-5, taf-6.2, smu-2, ska-1, mrps-7, gex-3, fkh-7, Y57G11C.3, Y49F6B.8, Y37E11AL.3, Y106G6H.16, H14E04.2, F28C10.3, mdt-6, Y57E12AL.6, Y57E12AL.1, Y41E3.1, gldi-8, F59A6.11,
C37C3.9, C37C3.2, C37C3.18, pdhk-2, lsy-13, lin-36, ima-2, gtsf-1, vps-39, unc-14, thoc-7, rpl-29, ceh-92, Y66D12A.6, B0513.4, daf-14, gphr-1, gex-4, Y55B1BR.6, unc-108, smo-1, enu-3.1, smrd-1, K12C11.7, xbp-1,
snr-3, rsp-5, pals-22, nhr-280, lmd-1, idha-1, fzr-1, C29F9.2, rsl-24D1, pbs-1, lin-9, lin-49, Y87G2A.18, Y87G2A.1, W01D2.3, K08D12.3, F59C6.18, srr-10, dnj-13, clic-1, F54D5.9, F44E5.5, vang-1, sec-16A.1, rpl-14,
rom-4, rme-8, rae-1, oaz-1, mrps-28, lrk-1, dhhc-3, acs-16, tspo-1, C37H5.13, tcer-1, ntl-4, ntl-2.1, klp-18, cogc-2, ZK1127.5, ZK1053.2, Y55F3BR.1, R03H10.1, F33H2.3, npp-27, C49H3.4, sav-1, ddx-17, bmy-1,
aip-1, K02D10.4, F09E5.11, rpt-4, ooc-5, nfyc-1, micu-1, hsp-25, dmd-6, Y67H2A.2, E01G4.3, trpp-9, sdha-1, rpn-9, rab-10, mlcd-1, T06D8.9, R05D7.2, F35B3.7, sfxn-1.2, npp-9, lir-3, kat-1, kars-1, gpb-2,
golg-4, ZK1010.10, F59A2.5, wapl-1, ntl-11, mtch-1, mrp-2, madd-3, htz-1, fbxa-64, ccar-1, btbd-10, Y46E12BL.2, T28A11.25, T28A11.2, K07E3.1, F43E2.1, tufm-1, eef-1B.1, aco-2, K02A6.3, vha-12, tmem-208, taf-3, sre-23,
rpl-6, ran-4, prcc-1, nhl-3, daf-19, ZC13.1, H12D21.9, F53A2.9, C39E9.12, C09G9.1, set-25, haf-9, fust-1, ubxn-2, smg-8, pes-9, chst-1, R11H6.2, H35N09.2, H35N09.1, F44E7.4, C41C4.9, ubxn-3, tiar-1, suca-1,
snr-6, rbd-1, nhr-47, mel-28, enu-3.2, dnj-19, cyn-8, cdk-11.2, ZK1290.5, Y54G11A.7, Y49E10.16, T23F6.3, lelo-4, C18A3.10, B0284.3, rpl-35A, rab-7, mex-1, farl-11, W03C9.5, F40F8.5, pigm-1, oga-1, hsp-1, gut-2,
eor-2, eea-1, clec-196, C08H9.16, B0491.6, str-253, mcrs-1, hmg-1.2, atp-1, asb-2, K02E2.11, F41B5.1, Y71H2B.8, dnbp-1, sec-15, chd-7, R151.1, C28G1.2, rbr-2, lin-46, ima-3, hmg-11, clec-140, T05A7.6, R186.8,
R186.3, suf-1, rpl-26, rbm-7, mrps-21, kin-29, jmjd-1.2, gcy-33, gldi-2, cpr-9, F29B9.11, C51E3.9, set-20, ncs-2, fld-1, dnj-29, ahcy-1, ndua-2, idi-1, grp-1, K06H7.7, C25H3.10, C25H3.1, xrep-4, ubc-9,
lgg-1, hyl-2, cey-2, ceh-20, Y41D4A.6, Y41D4A.4, F29B9.7, F29B9.5, ttyh-1, nhr-142, F44E7.9, ubc-6, fbxa-75, aka-1, mlk-1, hda-6, dpy-27, F42G10.1, F41H10.4, tos-1, spds-1, rab-14, nipi-3, dur-1, atf-6,
Y46G5A.47, Y46G5A.18, F48F7.6, spe-15, pde-4, F46H5.4, B0564.9, unc-115, sptf-2, srpa-72, rga-1, nmtn-1, aars-1, F08D12.12, hsp-16.49, hsp-16.11, hsp-16.1, atfs-1, acy-1, lec-1, paa-1, F48E8.8, C31H5.4, ztf-9, vps-52,
bud-31, T10B10.4, ift-43, fut-3, myrf-2, Y59A8B.24, F35A5.8, rpy-1, rpl-10a, Y71F9AL.9, F54H12.10, aak-2, F20D1.3, mdf-2, nduv-3, C24H10.2, B0303.4, cah-5, Y44A6C.1, sld-2, sel-10, larp-5, nasp-2, pzls-1, C50B6.3
